MIGA2 (Homo sapiens): relations recorded in curated interaction databases

MIGA2 interacts with ACBD5 (BioGRID) [PMID 34079125]; ATF2 (BIND) [PMID 15546613]; BBS2 (BioGRID) [PMID 33961781]; BTNL9 (BioGRID) [PMID 33961781]; E2F1 (BIND) [PMID 11799067]; E2F4 (BIND) [PMID 11799067, 15525513, 15782160]; GPR17 (BioGRID) [PMID 33961781]; HOXC8 (BioGRID) [PMID 33961781]; HSPA2 (IntAct/BioGRID) [PMID 28514442]; HSPA8 (IntAct/BioGRID) [PMID 28514442, 33961781]; JUN (BIND) [PMID 15546613]; KCMF1 (BioGRID) [PMID 33961781]; MAGEA9 (BioGRID) [PMID 33961781]; MAGEA9B (BioGRID) [PMID 33961781]; MECP2 (BIND) [PMID 14633992]; MIGA1 (IntAct) [PMID 26711011]; MOV10 (BioGRID) [PMID 22658674]; MTCH2 (BioGRID) [PMID 32877691]; NCOR1 (BIND) [PMID 15729358]; NCOR2 (BIND) [PMID 15729358]; NIF3L1 (IntAct/BioGRID) [PMID 28514442, 33961781]; PIAS2 (BIND) [PMID 15580267]; POLR2A (BIND) [PMID 15899964]; RBL2 (BIND) [PMID 15525513]; RIGI (BioGRID) [PMID 32513696].
MIGA2 interacts with SIGLECL1 (IntAct/BioGRID) [PMID 28514442, 33961781]; SLC27A2 (IntAct/BioGRID) [PMID 28514442]; TAF1 (BIND) [PMID 15899964]; UBB (IntAct/BioGRID) [PMID 28514442, 33961781]; UBR4 (IntAct/BioGRID) [PMID 28514442, 33961781]; VAPA (IntAct/BioGRID) [PMID 28514442, 33961781, 35271311]; VAPB (IntAct/BioGRID) [PMID 26186194, 28514442, 33961781, 35271311]; WIPI1 (BioGRID) [PMID 33499712].